Organism: Aspergillus nidulans FGSC A4
Source: Gene Ontology annotations
Aspect: molecular function
Evidence codes: IEA electronic annotation

Genes annotated directly (1):
- gpi14: enables, IEA

GO term: alpha-1,4-mannosyltransferase activity
Catalysis of the transfer of a mannose residue to an oligosaccharide, forming an alpha-(1->4) linkage.
Identifier: GO:0051751
Parent terms: is a mannosyltransferase activity
